# Dopamine

Organism: Homo sapiens
Source: Harmonizome dataset HMDB Metabolites of Enzymes
Set type: metabolite
Association: protein-metabolite associations by manual literature curation
Measurement: association by literature curation

Catechol in which the hydrogen at position 4 is substituted by a 2-aminoethyl group. (Chemical Entities of Biological Interest Ontology, CHEBI_18243)

Genes (25):
AOC2, AOC3, CADPS, CADPS2, CALY, COMT, CYP1A2, CYP2C19, CYP2C9, CYP2D6, DBH, DDC, DRD1, DRD2, DRD3, DRD4, DRD5, MAOA, MAOB, SLC22A1, SLC22A2, SLC22A3, SLC22A5, SLC6A3, TYR

Link: http://www.hmdb.ca/metabolites/HMDB00073
